broad face
Homo sapiens, Harmonizome dataset HPO Gene-Disease Associations

Bizygomatic (upper face) and bigonial (lower face) width greater than 2 standard deviations above the mean (objective); or an apparent increase in the width of the face (subjective). (Human Phenotype Ontology, HP_0000283)

Link: http://compbio.charite.de/hpoweb/showterm?id=HP:0000283
Set type: phenotype
Association: gene-phenotype associations by mapping disease genes to disease phenotypes
Measurement: association by data aggregation

Genes (8):
AGA, FLNA, FLNB, HDAC4, IDUA, PTCH1, RAI1, UBE2A
